OSMR (Homo sapiens): relations recorded in MSigDB transcription factor motif sets

OSMR has its expression controlled by CEBPA; HMGA1; JUN; SP1.